Organism: Homo sapiens
Source: Harmonizome dataset GO Biological Process Annotations 2023
Set type: biological process
Association: gene-biological process associations from curated gene annotations
Measurement: association by literature curation

Genes (7):
- SRP54 (signal recognition particle 54)
- PTF1A (pancreas associated transcription factor 1a)
- IGSF3 (immunoglobulin superfamily member 3)
- NKX3-1 (NK3 homeobox 1)
- RAB26 (RAB26, member RAS oncogene family)
- FGF10 (fibroblast growth factor 10)
- FGFR2 (fibroblast growth factor receptor 2)

Gene list: exocrine system development
Progression of the exocrine system over time, from its formation to a mature structure. The exocrine system is a system of hormones and glands, where the glands secrete straight to a target site via ducts or tubes. The human exocrine system includes the salivary glands, sweat glands and many glands of the digestive system. (Gene Ontology, GO_0035272)
Link: http://amigo.geneontology.org/amigo/term/GO_0035272
